# acyl-CoA oxidase activity

Organism: Mus musculus
Source: Gene Ontology annotations
Aspect: molecular function
Evidence codes: IBA biological aspect of ancestor; IEA electronic annotation; IMP mutant phenotype; ISO sequence orthology; ISS sequence or structural similarity; TAS traceable author statement

Catalysis of the reaction: a 2,3-saturated acyl-CoA + O2 = a (2E)-enoyl-CoA + H2O2.

Genes annotated directly (5):
- Acox1 (acyl-Coenzyme A oxidase 1, palmitoyl): enables, IMP (part of fatty acid biosynthetic process; occurs in peroxisomal matrix) PMID:8798738; TAS PMID:8798738; IEA; ISO
- Acox2 (acyl-Coenzyme A oxidase 2, branched chain): enables, IEA
- Acox3 (acyl-Coenzyme A oxidase 3, pristanoyl): enables, IEA; ISS; ISO
- Acoxl (acyl-Coenzyme A oxidase-like): enables, IEA; IBA
- Crat (carnitine acetyltransferase): enables, ISS; IEA; ISO

Further genes annotated to more specific terms (2):
- Acaa1a (acetyl-Coenzyme A acyltransferase 1A)
- Acaa1b (acetyl-Coenzyme A acyltransferase 1B)

Identifier: GO:0003997
Parent terms: is a oxidoreductase activity, acting on the CH-CH group of donors, oxygen as acceptor
Child terms with annotated genes: pristanoyl-CoA oxidase activity (2); very-long-chain fatty acyl-CoA oxidase activity (2); medium-chain fatty acyl-CoA oxidase activity (3); long-chain fatty acyl-CoA oxidase activity (5)
